# trimetrexate

Organism: Homo sapiens
Source: DSigDB
Evidence: ChEMBL activity

Targets (5):
- BLM (BLM RecQ like helicase): Potency 17782.8 nM
- EHMT2 (euchromatic histone lysine methyltransferase 2): Potency 10000.0 nM
- KMT2A (lysine methyltransferase 2A): Potency 25118.9 nM
- MAPT (microtubule associated protein tau): Potency 19952.6 nM
- MEN1 (menin 1): Potency 25118.9 nM
